Kinase: STK38 (serine/threonine kinase 38)
Species: Homo sapiens
Database: KEA3, PhosphoNetworks.rawKSI library
Content: substrates found on protein microarrays (PhosphoNetworks)

Substrates (56):
ASAP2, DNAJB2, CSRP3, EIF4H, CFAP20, GPBP1L1, NUP133, MAPK7, EIF4A3, ZNF221, MATR3, CSAG2, POLR3D, SFMBT1, RAD51C, GADD45A, CTTN, OLIG1, CNOT6, NCBP2, HSF2BP, MED28, HIRIP3, MTA1, MLLT1,
POP7, EIF2AK2, CNOT10, TWIST1, MRPL10, ZDHHC11, NDUFB4, SOX10, RSBN1, CSTF2T, GIN1, CDCA5, STK16, NFATC4, MXD1, HLCS, CPSF3, SRSF4, ABI2, UBE2A, ZNF410, TSC22D3, MYRF, RAD23B, PRIM2,
KLHL25, RAD51, PPP1R13L, MDM2, PHLDA2, POLR2D
